Organism: Homo sapiens
Source: Gene Ontology annotations
Aspect: molecular function
Evidence codes: IBA biological aspect of ancestor; IDA direct assay; IEA electronic annotation

Genes annotated directly (1):
- SIAE (sialic acid acetylesterase): enables, IDA PMID:23308225; IEA; IBA

GO term: sialate O-acetylesterase activity
Catalysis of the reaction: N-acetyl-O-acetylneuraminate (free or glycosidically bound) + H2O = N-acetylneuraminate + acetate.
Identifier: GO:0001681
Parent terms: is a acetylesterase activity
Child terms with annotated genes: sialate 9-O-acetylesterase activity (1)
